Organism: Homo sapiens
Source: Harmonizome dataset ENCODE Transcription Factor Targets (part 1 of 4)
Set type: transcription factor
Association: target gene-transcription factor associations by binding of transcription factor near transcription start site of gene
Measurement: transcription factor DNA-binding by ChIP-seq

Genes (10830):
ADGRF3, METTL16, PDHX, CXCL2, SPIN1, FLJ21408, DENND3, FAM24B-CUZD1, KRTAP5-6, NPAT, ZFPL1, MIR611, MORF4L1, LOC729609, MED10, KBTBD3, SLC22A5, GMIP, VTRNA1-2, THAP2, LBR, COA5, POLR2M, NOL8, SMAD7,
ARF4, KDM4C, RPS2, TBC1D14, RPS27A, EIF4B, SYNGR2, NDUFA11, UXT, ZNF148, KIF23, NIPSNAP3A, GSTCD, POP1, RTN3, PPFIBP1, PRKAG1, SLC25A24, RNF169, PLEKHF2, CANX, PRMT2IP, IFIT5, GDF11, WBP4,
PPM1H, GABPB1, MIR1293, CASS4, SLC7A11, BBX, IL6R, GNRHR2, NENF, PGAP1, EIF4G2, TLCD2, TRPM7, ZFP2, XPNPEP3, UBE2E2, LOC100132356, B4GALT1, CLYBL, POFUT2, DHX57, IDH3G, LSM10, GPCPD1, HMGCS1,
SPSB3, LOC100288842, HEATR5B, R3HCC1, AHI1-DT, C8G, MIR4469, STK31, VAMP8, TRIP12, STARD10, USP39, RCN1, DCBLD1, MIR4690, LENG1, SEPSECS, SEZ6, UQCRC1, ARPP19, NOP16, CAMLG, QSOX2, PPP3CB, IL4R,
TNFRSF10D, NUP88, MYG1, TBX19, RAB11FIP2, TMEM175, TKT, SEPTIN7, KYAT1, LINC01547, CLMB, CCNO, PJVK, POR, ZBTB47, MYL12B, DTX4, TDP2, LOC644656, TP53I3, FBXL8, LRRC8A, DCP2, S100A13, NUDT21,
DERL3, MIR3649, TMCC2, UBFD1, MYORG, ARHGAP19, MFAP3L, RASA3, MKRN2, RTP4, RMDN1, MTERF2, GTPBP1, CSMD3, EMSY, PPOX, MTX3, ASPH, SERP1, STK33, CDIPT, NDUFA8, GAB1, CCDC146, WDR82,
LUZP6, ATP5PO, STK4, UQCRQ, HEXIM1, NPC1, PDZD11, ING3, EFHD2, EVA1C, CCT2, MRPL39, ZNF624, DOHH, CATSPERZ, WNT7B, TALDO1, DNAAF4-CCPG1, RPP25L, RUNX3, COPS2, TTC7B, TRIM56, CD8A, SETD3,
CENPS, MEA1, CSTF1, BMS1, VRK2, RPS20, HDHD2, DNAJC24, USPL1, MRPL16, AGO2, PIK3IP1, ABCC4, RCOR2, SPRY4, UBAP2, RGS9BP, RCC1, BAZ1A, C1orf56, CYCS, MRPL13, MUCL3, PARD6A, KIF2C,
MAP3K11, AGAP11, DIS3, CZIB, IGFBP3, PIGA, ATL1, ZNF182, HOXA7, LRRC42, CSGALNACT2, ZNF74, SND1, NAA20, NIF3L1, PAK1IP1, SNORD44, DDX6, AMOTL2, H2BC11, TMEM25, WDTC1, MIR3677, SP4, MKRN3,
NAP1L1, PTMS, GGPS1, RABL6, IPO11, LMNTD1, TUBGCP3, SMOC1, BCL9L, LYN, SIDT2, BOK-AS1, HNRNPA2B1, WDR41, AIFM3, PEDS1, SACK1H, YIPF6, WDR83, NDUFC2-KCTD14, DRG2, TXNRD3, DCUN1D1, GPR180, RAB19,
TPK1, AKR1B1, MINPP1, CITED4, SAMD11, TBC1D24, EBPL, KIFAP3, IL1A, PMS2P1, PLPP3, DYNLRB1, STAG3L4, ZFAND3, IBA57, MED8, AASDHPPT, OVCA2, SACK1B, ARTN, SNORD31, ERBB2, CREM, LOC100287015, UNC79,
PDCL3, PIP5K1A, PPFIA3, ABL1, MGC72080, PSEN2, EEPD1, TPI1P2, TTC32, TNNC1, TMEM95, HMGA2, PLIN3, CCDC51, ERF, TSLIG3B, CXorf58, BTBD19, BIN3, NUFIP2, EMC6, MAGOHB, NINJ1, ZSCAN31, ZBTB8A,
SLC17A5, TMEM186, PIEZO1, SBF2, TMEM87B, RAD23B, TLK2, PLA2G12A, KCTD7, ARID2, G6PC3, KDM5B, PARP14, THBS1, AGPAT3, WDR70, WRAP73, C12orf60, TWF2, C8orf58, NCS1, PRMT3, MORF4L2, CLDN12, SH2D6,
IQCB1, RBM17, PLEKHH1, FRMD3, INSM2, SH3RF3, EIF2AK3, HIPK3, ACAP2, SRP68, RTN4R, SPATA17, ZNF436, RHOQ, PHIP, VCL, KARS1, MIR4674, MORC2, MN1, GJD3, MIR4482, ZNF184, ARL5A, MIR1204,
ANXA4, QKI, RAB3GAP2, EEF1A2, ZNFX1, NDEL1, MIR3191, RPRM, WDR54, TMEM198, PTPN2, CDV3, MYL5, CTSA, ADCY6, RNF224, SP2, WDR47, VTN, SSNA1, AGFG1, DICER1-AS1, ZNF8, HADHA, ZNF513,
WDR4, SMIM5, TENT4B, PPP1R3C, SCO2, NUBPL, TENT4A, SH2D3C, ACADS, PGM3, VPS33A, OGFR, PA2G4, TMEM158, SNORA78, PTPMT1, CASP7, SLC9A5, COQ8A, NDOR1, MIR3179-3, PANX1, BMPR2, MIR4521, ATG101,
TIMM10, NUDT8, SMIM7, B3GAT3, MIR3650, TXNDC5, QPCTL, PXN, LOC284648, AMDHD1, ISG20, WDR7, LRWD1, PIGK, SNORA44, KCTD20, POMGNT2, TMEM117, H4C3, APEX2, PPARA, RELL1, SAR1A, SPATA7, ANGPTL5,
LYSMD3, PPP1R3F, CARM1, LOC143666, DLD, MCAT, CHDH, CLK3, DICER1, CYC1, CSPG4, ZNF579, MARCHF4, EXD1, CDC20B, F3, NUDT18, NDE1, SLC61A1, RNF10, SNORA16A, CYB5R4, AHSA2P, TTI1, MTRF1,
KLHL35, LLGL1, LOC100128176, LRRC40, TSLIG3A, FBXL19, DMTN, FBXO41, GPR157, PPP4C, USF2, LAMP2, FOXP2, AHCYL1, AHSG, PCED1A, SLC16A3, CPNE2, PI4K2B, HSBP1L1, EARS2, SMIM3, TRIM46, GCFC2, FPGT-TNNI3K,
MRGPRX4, PPME1, RAB35, C15orf61, MIR4262, FGF1, MAVS, CABIN1, MZB1, MIR3936HG, PPARG, SNF8, BAG5, APOOL, GPRIN2, NCBP2, BCL2L2-PABPN1, TTC31, FBXL12, IL3RA, FLII, POLR1A, CDK11B, PVT1, RNF185,
HNRNPM, EPHB4, HEATR5A, CENPI, MNMIP1, TOP2B, ABHD8, LENG8, STT3B, PDIA6, TMEM185B, AMFR, GFPT1, SNRPD2, COX10, SLEAR, CCDC102B, ANKRD13C-DT, MRPS18A, MIX23, USP27X, BBIP1, BTBD3, ZC3H18, CLCN5,
P2RY2, DNAJC5B, ZNF595, LOC648691, DGKQ, ARSD, ZMIZ2, PSMC3, DNAJA1, SNORD50B, DCAKD, FOXO1, NOG, TYW1, CNTFR, UBXN2A, PBRM1, NEU1, GATA6, H2BC5, TMEM127, ATOH7, FGF2, IP6K3, ST20-AS1,
IFI6, CD84, RDH11, ZNF408, FASTKD3, URGCP, TYRO3, GAPVD1, FAAH2, CASP9, ATP2C2, FICD, TM2D2, AKIP1, DNAJC9, WSB1, MAPK3, RORC, YARS1, CFAP263, RASGRP4, LINGO3, PPP1R27, THEM4, TSR2,
GALNT7, FCHO1, HNRNPF, RBBP6, SNAP47, TLCD1, PSMB4, LSM14B, HNRNPA1, DUSP11, MPZL2, MCAM, B9D1, CCDC24, PICSAR, CMTR2, HMGXB3, TIMM17A, FBXO47, UTP6, DEMA1, RAPH1, TANGO6, TMED7, MTHFR,
PTPN4, TFIP11, ZNF410, CLIP2, CHEK2, MIR2861, NR5A2, MIR4734, USP2, PFKFB1, SH2D2A, ATP6V0B, AFF4, RPSAP52, LOC100506548, KDM4D, CCDC148, SUMF1, POLG, IPPK, ALDH5A1, CLSPN, MON1A, MIR3936, ARID3A,
PHF12, PDXP, LINC02694, SIM2, INPP1, PABIR2, TXNDC15, KNTC1, DRD3, CGGBP1, KIAA0513, FBN2, SLC35D1, TANGO2, ELAPOR1, PLOD1, RDX, KLF12, ZSWIM7, STK26, CYP1B1, BLZF1, SLC35H1, POLR3B, GGA3,
DRAM2, SGSH, ERGIC1, FRMD5, SMG6, CAPN7, MICAL1, DGKE, FTH1, TSFM, TMEM51, TMEM201, SNORD77, GOLM1, MTIF2, BICDL2, SENP6, SPRED1, MAPT, SPSB1, ETV3, KIAA1143, ANKRD26, RPAP3, FAM161A,
CEP43, STARD7, ARPIN, PIP5K1C, PSMB1, RBM7, TIGD2, FAM3A, KIAA0753, PHF8, ARHGAP5, CRYM, HACE1, SET, PTPRK, EPN1, CTCF, CERK, PRPF6, TOM1, ZC3H7B, CCDC40, AGPAT1, OTUD5, RBM42,
UBE2R2, EXOSC4, BBOF1, RPS21, KIAA1328, SPATS2L, LYPLA1, TRMT1L, ZEB1-AS1, SLC19A1, SLU7, PCNP, UBP1, OCEL1, LY86, DISP1, CFL1, WARS2, ARF3, KCTD3, KRT17, MEF2D, CDPF1, MT1X, STK38L,
ZNF239, PRDM4, TIMM13, SLC19A3, UGGT2, LTBR, HNRNPL, LRRC24, SPAG7, KLF7, TM6SF1, CYP2R1, AIP, CDKN3, ZNF251, ZNF33B, RIOX1, PDE4A, BNIP1, MYCL, MIR141, VPS8, INTS11, TOP3B, ABHD2,
RGS2, BORCS6, GGA1, TSPYL2, PDZD8, TMEM11, DMAP1, PEPD, LINS1, SMAD1, C1RL-AS1, LINC00235, USP25, ELMO2, UAP1, DNAJB11, DNA2, ABCD1, NCF4, RNF111, FBXO22, PKP1, RPL4, EDEM2, DRC7,
ACOX1, CEP135, KRAS, BRD3OS, FAM234B, NAA16, ELAC2, CYB5R5, YEATS4, SH3BP2, TMEM192, SMPD4, TWF1, SLC67A2, CCND3, BEND3, TM7SF3, ZNF331, ARHGAP11B, SCAND1, HSPBP1, TMEM126A, PAFAH1B1, MIR1281, IVNS1ABP,
APMAP, PILRB, RNU6ATAC, UBIAD1, DEGS1, RBBP5, THAP12, C5orf24, TMEM9, TMEM242, NXPE3, SMPDL3A, AAMP, CIRSR, SDHAF2, PTPN6, RWDD2B, EIF3I, PRSS27, ERCC2, MAP2K1, STAB1, UBAC2, ZNRF3, SRPRA,
HAUS8, CUL1, GPKOW, PLS3, C15orf62, HECTD2, USP12, PRKACA, FLJ42351, CSNK1E, PBXIP1, SLC22A3, GCC1, MRTFA, FZD8, ZNF800, ZNF280B, TPI1, SNX2, MIR4519, RBBP7, KIF4A, DIMT1, LOC100289230, ABT1,
SYT15, LOC100289361, COPS3, S100P, NDUFS4, TRPT1, MIR3148, TUBG2, OTOGL, TXNDC9, BMAL2, PPP4R1, TBC1D10B, API5, SNORD110, MASTL, WDR1, ANAPC16, NUDT9, SLC5A11, ZFP14, ZNF596, PRXL2A, MBNL1, PPP1CA,
PHOSPHO2, ZNHIT1, ROCK2, MIR3193, EIF2B5, ATP6V1A, LOC283922, FOXC2, SNORD74, GRAMD1A, ACBD6, THAP6, KCTD16, STX16-NPEPL1, LINC02817, CBX7, DNASE1L1, PARK7, CDIP1, KCNK4, NT5E, GGCT, ZBTB49, NPTXR, CCDC22,
CD83, SMTN, PAXIP1, FPGS, MIR1282, LTO1, GRK4, HNRNPUL2-BSCL2, SOS1, NUS1, SLC2A6, RTEL1, SGSM1, ATXN2L, RAVER1, ZNF500, MECR, DDB1, PGLYRP1, SNORA71D, RBCK1, TUSC2, DAZAP1, SLC25A22, ZCCHC3,
NBR2, DCAF10, ANKRD24, MAN1B1, MACF1, MIRLET7B, DPP9, FAHD1, TMEM217, TPRKB, PPP1R15A, ZNF627, KIAA0319, LNPK, MIR614, MLLT3, RBM38, KPNA3, PSMC5, LRRC8D, TMBIM4, ZNF92, SOCS2, PDCD6, MCM8,
NDFIP1, RHPN2, IKBKB, RSAD1, SLC35G6, ASAP2, VPS29, VAV2, MRPS18C, SLC25A13, WWTR1-AS1, CEMIP2, ARHGAP1, HPS5, SRSF6, ZFYVE19, RSRP1, MRGPRG, TRMT112, ZNF646, S100A3, PLBD2, PTGR3, MIR3661, ZBTB44,
BUD13, COL8A2, OSBPL9, RPS28, NOS1AP, PHF11, PLEK2, NUDT12, RTEL1-TNFRSF6B, VWDE, ZNF425, CASP2, CST3, BCKDHB, USP24, TSPAN9, ICA1, HAUS7, SPRY3, HMGB2, C2orf68, SNRPG, FLJ36000, XPO6, EIF2S1,
ALG10, AASDH, APPBP2, TTC13, RNF145, ADNP, MTERF4, NCAPD2, CAPN10, RCE1, CRLF3, ATXN7, PHF20L1, KYAT3, MINDY2, TAF6L, STRN, UBE2F, GABARAPL2, GALNT9, EXOSC3, ZNF385A, ARL6IP5, LMNB1, SDCBP,
GLS, H2AZ2, CITED2, HEXIM2, FOXH1, NDUFB9, MAGI3, CEBPE, ANP32E, TAS1R1, ACAD10, ANKHD1-EIF4EBP3, VMA12, NUDT1, STAT5A, DKC1, CASP3, LYSMD4, PSMC1, PPAN-P2RY11, BUB1B, IMMT, CA5BP1, NLN, LRRC26,
SPINDOC, AMOTL1, NRAS, SNHG15, AIG1, MLLT10, HGS, VIM, AIFM1, PAQR4, LRRC23, RAD54L, MIR345, BAP1, CFAP206, NIBAN2, JPX, ALG1, PHF21A, NOC3L, UCK2, PCK2, CDK2, SRSF7, RPL17-C18orf32,
CCDC138, HELLS, TRIB1, SH3TC1, ATP6V1F, P3H1, RPL36A-HNRNPH2, IRF9, ZNF768, TRAF2, GSDMD, ATP5MC1, SLC66A1, SRRM2, GTPBP2, IL27RA, CEP350, TK1, ZNF621, RNMT, PGK1, LDAF1, COPS9, NDUFS1, ANKRD52,
SLC38A6, IFNGR1, PPP1R26, INO80, DPY19L1, CIB1, PERP, RERE, RTL9, FDXR, LPCAT3, ZSCAN22, BRAP, FAM133B, GULP1, MTRF1L, LDHAL6A, MYO1E, ANO8, PIGR, UFL1, NME1-NME2, CDC27, ANKRD10, LIAT1,
NOTUM, ELOC, ITGB1, DCAF8, IL11, THAP1, MEX3B, ALDOA, PASK, PPP1R12A, SLC39A6, MBNL2, RAB10, ACAD9, FAM162A, AKAP13, MTIF3, REPS2, GADD45A, NMRAL1, CCDC142, MYO6, NOD1, TMEM50B, LCA5,
MARCHF6, MIR762, TVP23C-CDRT4, PROSER2, SH3RF2, TGFB1, DCTD, DOLPP1, BASP1, EXOC5, DERL1, ZNF420, CCND1, CPSF3, RRAD, RAB32, RNF123, DBNL, PDCD11, MIR4669, SGMS2, FAM156A, GNAL, LOC440700, PUS10,
BRMS1L, INTS6, CSTF2, ZCCHC17, KCTD15, STAU2, LINC02908, PBX3, MIR4434, USP3, DYNC2I2, GNL3L, FAM220A, SQLE, CHRNE, PSMD4, TTLL3, CDKL3, ANKRD46, COL9A2, KCTD2, LSM6, PSMA7, ATP6V0E1, PUM1,
PRPF38B, NALCN, SEC14L1, HYCC1, UBTF, RB1, P2RX6, VOPP1, FKBP3, STYXL1, GORASP2, OXLD1, MRFAP1L1, BRCA1, SLC25A23, RPL32, VRK1, STAMBP, COG6, NOC4L, NIPBL, KLHL27, ZNF354A, ECI1, JMJD8,
SAYSD1, MRPS23, MIR3614, PGLS, LZIC, BTD, D2HGDH, SBK2, PSD4, SLC37A3, TMEM105, EMC10, FOSB, EWSR1, PPP6R3, NDUFAF5, BCL7C, FERMT3, TFEB, ARL1, ANXA2R, COMMD6, BTN2A2, TP53BP1, MIR4707,
ERO1A, LMTK3, SLC35F6, TP53I13, CCNB1, GTF2IRD1, ALDH3A2, COPS7B, CDC42EP2, PARD3B, MSANTD3, AK4, HUS1, DNASE1L2, CEP85, RMND5B, CAST, AKTIP, DUSP14, ZNF335, HSPA12B, GTF3C4, MED19, DDN, CYP4F24P,
VEGFA, SLC7A5P1, ATXN7L2, ARHGAP29, SLC2A4, CHPT1, PDIK1L, DNAAF5, CATSPER2, HCG18, LSM5, EFHD1, CLNS1A, JAK1, CREB5, TPM3, FAM120A, ZNF862, UBE2D1, PTP4A1, ARIH2, ATL3, ALDH4A1, CSTF2T, MYBL1,
MED6, LIN9, GORASP1, TMEM147, C5AR1, MIR3925, MIB1, MOB3B, LOC441242, CD274, PARS2, NEAT1, MRPL57, ANO3, RCC1L, NEURL4, PLXNB1, PXT1, RHOC, KANK1, ASXL2, UBE2V2, PEX19, NSMAF, COX6A1,
S100A11, C22orf23, SLC25A5-AS1, PCMTD1, MFN1, NUDT15, C14orf93, YTHDF2, SLC7A5P2, HENMT1, GPATCH2, TMEM200C, PPP1R35, SPCS3, LRRC3, BCR, TRAF3IP2-AS1, KPNB1, ESS2, MIR933, MICU2, PDIA3, DDIT3, TUBA1A, CEMP1,
GPR137C, UST, HNRNPA1L2, ANKRD36B, RAB5IF, NDFIP2, RPL14, TGS1, TMTC2, C4orf36, RNF181, GPR137, PPL, DYRK2, SSBP1, ACOT2, MED22, CIRBP, ARHGEF28, SRP72, CARMIL1, MPHOSPH8, TAF6, NIPAL3, DTD1,
SETD4, KLHL7, XPO7, MIR1915, RILPL2, CAMKK2, SOD1, H2AC13, MIR3615, COPE, RPL12, CYTH1, CSDE1, BNIP3L, SKIL, RNF11, BST2, TOMM22, EIF1AX, DARS1, ZKSCAN3, KIAA0586, CACNA2D3, S100A12, FBXO21,
TMEM168, PCCA, GSE1, RFX2, RTF1, MPST, SLC35A3, SLC71A1, C10orf88, MRPS35, ZMIZ1, LCN12, EIF2AK4, SRXN1, PIK3CA, RALGPS2, ABL2, METTL8, CNBP, FAM76B, ANXA7, DHRS4L1, UBXN2B, AP5M1, H3C8,
RAD51, CIPC, SNX4, ERBB4, POC1B, BBS2, AP1G1, URI1, BCL7B, GCAT, RETREG3, VTI1B, SPATA33, FAM8A1, CCDC102A, MND1, AIDA, NCAPG2, CAGE1, GNPAT, HTRA1, CXCR5, RSPH1, HOTTIP, ADAM10,
KLC2, UBQLN4, P2RX5, ZYG11A, FAM241B, PAF1, CTDSPL2, STIMATE, PHB2, ALKBH3, PAGR1, GAS2L3, DIDO1, FAM89B, ITGB3, MIR4756, BLOC1S6, ZFP36, CDH24, TATDN1, BDKRB2, PEX11A, ZZZ3, FAM185A, CIAPIN1,
H2AC19, H2BC3, LOC100505795, ULBP1, CSE1L, NGDN, POLE3, CLK2, RBM15, TMEM134, UBR3, SIAH2, SEC23IP, NAA25, BPHL, ZDHHC20, MIR3199-1, MTFP1, TRIM68, HPDL, CDK20, OGDH, TSEN2, COX6B1, DAZAP2,
EIF4E2, TRIOBP, DTNBP1, PCLAF, DNAH14, MAPKBP1, NCKAP5L, PPRC1, ATP6V0A2, DCAF17, PMM2, CHCHD4, HIP1R, SLC35A1, MIR4683, KLHL5, P2RX4, TBPL1, RALGPS1, TRIM13, STBD1, KICS2, RIPOR1, ADAMTS10, CATSPER2P1,
GDAP2, RCBTB1, ZNF79, CMTM3, NSUN2, ZNF300, COQ8B, DNASE1L3, CHMP2A, PNRC2, FBN1, FGF18, MYLK-AS1, MRPS7, CDC42SE1, TGIF2, PYGL, PER1, SPHK1, PRKAB1, SSR4, MTF1, DDI2, HLA-E, PALB2,
CDC50A, FAM199X, SAV1, DNAJC4, VWCE, DCAF1, ANKRD16, ENO2, NAIF1, ZBTB24, TMEM82, KLHL32, ZFYVE28, ZBTB35, CEP120, GPS2, THAP5, PITPNC1, CLEC16A, NFAT5, RWDD2A, KRCC1, BMP1, MIR31, CEP164,
EXOSC7, SF3B4, TRIO, FERMT1, DPY19L2P3, CATSPERG, CTSB, METTL26, CYB561D2, CCNL1, MIR3652, FCHSD2, RNF8, SLC25A44, INPP5J, SRRM3, RNF138, GLIS2, PIGU, TLNRD1, RNF216, SDF2L1, CFAP298, LOC652276, ARRDC3,
COXFA4L2, TRMT6, SRSF9, MIR1253, ATP5MK, ATIC, ZNF3, DUSP2, PSMD1, DNAI4, HSD11B2, PTK6, HOXC6, MIR4698, ZNF843, ZBTB14, HRCT1, EEF1E1, RRP36, HTATSF1, ZNF564, ADAMTS1, FBXW2, BMPR1A, GOLT1B,
PLXNB2, BRD8, CABLES2, HOOK2, TMEM106C, MIR935, TIGD4, WDPCP, GCN1, ATP6V1H, ITPK1, DNAAF1, SARAF, DOCK4, RNF182, SUN2, PHC1, CCT8, NDUFB3, IGFBP6, HMGN3, ATAD2B, HMGA1, BCL2L11, AMACR,
VPS25, RASGEF1C, MIR4687, THAP9, EIF3M, LAMTOR4, EIF4H, PPP1R21, HEXB, XPO5, SETMAR, RPL13AP20, ATP1A1, H4C5, FAR1, AGPAT2, P4HA1, CNOT12, PUS7, PPARD, MMAB, GMNN, DDX59, COX14, ZNF71,
ZNF729, IL7, POLR2D, FANCB, PDXK, CARD19, DYNC1H1, APIP, TMPPE, SNORD50A, ANKH, LRP5, CADPS2, C19orf47, DNAJC10, SHMT2, STEEP1, MIR4730, UTP11, TMT1B, SP3, JADE1, RPL8, TSR3, SLC16A13,
LINC01600, MNX1, POU6F1, SPNS1, UBXN1, KTN1, MTHFSD, CNPY2, RFC3, RNASE7, SLITRK5, GPAM, SNORA9, ST7-AS1, LOC100130987, UNG, UBE3D, HARBI1, RHOA, VGLL3, RPL13A, KPNA7, POLR2B, EI24, B3GNT1,
CAV1, PCID2, ZCWPW1, CTTNBP2NL, KAT2A, TMEM135, RNASEH2C, NFATC1, RGS19, ASB3, YBEY, RBM14, RANGRF, BMF, EFCAB11, PPP1R14B, MLEC, NR6A1, MFAP5, YAP1, NGB, ATF4, TGFBR2, SDHAP3, SEPHS2,
MB, MAP3K5, PLAUR, ZBTB21, ITGBL1, RAN, KIAA1549, RASEF, FGFBP3, LYRM4, TBL2, H2AC14, MIR4461, SCRIB, UNC93B1, ZXDC, ARRB2, C2CD2, PLCB3, PCNX4, ACTR3, FZD4, RELL2, CCDC50, PDCD4,
CYP4F3, KCNIP2, MIR4472-1, MTSS2, HEY2, SOS2, FZD7, CNOT1, PICALM, NOP53, SAFB2, LCTL, ZNF786, KLHL8, RLIM, NEK2, MYO9B, FBXO6, SRSF4, TCTN2, ARHGAP27, LUC7L3, CPSF4, LPP-AS2, MOSPD1,
DPH1, MCRIP1, CRABP2, RAB3IL1, TRDMT1, ADCK5, SNORD24, RRAGC, IMMP2L, CYB5B, DUS2, ZFP82, IPO8, SEC22A, EIF1B, LOC100128076, ADAT3, CD74, AAR2, SNX29, NDUFB2, CHST11, IFT140, L2HGDH, POMP,
PRKX, SBDS, RELA, MBTPS2, USP48, MIR33B, DBR1, CLASP2, MEIS2, ZNF780A, ENY2, ALDH3B1, PPIEL, RAB27A, ZNF691, TMEM42, GATAD2B, AARS2, NAF1, CKS2, CTNNBL1, ARID5B, MRPL44, SLC25A40, HEXA,
LLGL2, LAS1L, UFSP2, FBXO2, USP20, EMC7, PEBP1, H2AC11, UMODL1-AS1, SPRY1, DDX19A, FNDC9, MBLAC1, CLTB, LRFN1, GBA1, SNX5, KCNC4, GALNT1, VPS13A, ID2, LTA4H, ENTPD4, STRIP1, UBXN7,
C2orf69, RAPGEF3, WASHC4, RAI1, TM9SF3, DUSP22, MIDN, CALR, NT5C, CDC42BPG, SUMF2, SHPK, DNAH3, SCARNA13, CCL25, SNORD38A, MBIP, DYNLL1, INPP5F, TAF5L, BOK, PPP1R9B, FARS2, PBX1, INO80D,
CBFA2T2, PPA1, TM4SF19, CD2BP2, CDK8, TOE1, THNSL1, CCDC7, TVP23B, WIPF2, BASP1-AS1, ABHD4, WDR59, TSPAN15, CCL22, GTF2H5, PRTFDC1, KCNAB2, LITAF, DMPK, ACVR1, SLC9D1, TFE3, NR2F6, PTGS2,
TENT5A, MIR183, HGSNAT, ABCB9, FIP1L1, RAC1, SCAMP1, CACNA1S, HHIPL2, TOX, RDH13, RAP1GDS1, NEU3, B3GNT3, SMPD5, KIAA0825, DHRS7B, TIMP4, TOP3A, ACACA, HERPUD2, ST3GAL5, SUPV3L1, CASC3, ANXA6,
UBE3A, CPT1A, RARG, EIF3K, ECPAS, HUWE1, PTPRN, NIPA2, EPHX1, PARP3, KRR1, SLC12A2, FUT2BP, LOX, DMAC2, SERPINB1, UBE2J2, GDPD1, LINC00324, CAMTA2, ARMC6, GNAQ, NOXA1, SMAD4, SLC25A1,
H2AX, TFG, MIR5047, PIR, ATE1, ANKRD29, TIGD5, GRHPR, TUG1, ZNF324B, TTLL1, ITGAX, LOC100506083, GALNT4, MTFR1L, RXRA, CIDEB, PREX1, CHP1, PQBP1, JMJD7-PLA2G4B, NEDD8, SRSF11, PHC3, HNRNPA3,
FOXJ2, HIGD2B, USE1, CMC1, ERC1, RNF122, UBN2, SLC52A2, MYC, DDA1, MIR193B, MAP7D1, ARPC5L, RCOR3, MARCHF3, FLJ33534, POGLUT1, PTCD2, EGFR, UGCG, TTBK2, SLC2A13, NCOA4, FTO, NQO2,
PRRT2, MYDGF, MIR4479, H2BC26, UNC13B, DIPK1A, TTC4, C1orf198, SCAND2P, PRRG4, RPL38, LINC00229, PRKRIP1, SEC24D, LOC100288069, MIS18BP1, CBR3, CDK2AP2, ZNF674, DELE1, TAFA3, DTNB, TRMT13, GCDH, IFI30,
TAF9B, TMEM185A, ZNF721, PIGY, DRC10, SLC31A1, MET, NIPSNAP2, DECR1, RPS19BP1, LOC284080, TEAD2, SNX8, PREPL, ARHGEF10L, HIPK1, SPSB2, NUBP2, YWHAH-AS1, MIR2110, LGALS3, SAMD15, HPCAL4, PLPP5, SDHA,
SIRT1, TYW3, MIR18A, RPL21, CA5B, OARD1, PPP2R5E, ACTRT3, CDK11A, TNFRSF10A-DT, HOOK3, PI4K2A, USP9X, DNAJC9-AS1, VPS50, ZNF81, RBPJ, CHCHD6, PRDM10, MANBA, MARCHF9, SMC3, MIR661, KIF22, SERINC4,
ZNF688, ABCD4, HIC1, FAM3C, MAT2A, CHID1, MIR4257, ARL13B, HOXB6, IZUMO4, EZH1, STX4, CBLB, PSMG2, SFMBT2, METTL15, UNC45A, PPP5C, GOLGA4, SLC35G2, WDR36, RNF144B, FSIP1, RAB33B, LDAH,
ATOX1, DAPK3, DCTN4, PCOLCE2, RPN1, ATP10D, BRAF, ZNF497, NDUFS7, MIR4658, ANGPTL2, RAB11FIP5, RIT1, ARK2C, CTDP1, MGA, MIDEAS, CHST3, RAB8A, YJU2, ANO10, UBE2H, MAN2C1, TNFAIP8, JUN,
GALK2, MAPKAP1, HSPBAP1, EDN1, SYNCRIP, PGM2L1, KCTD21, NCAPH, FBXL14, NABP2, FAM168B, ATP5F1D, PRKCZ, MED11, RAD51AP1, MNAT1, C1orf35, ACSL4, ABCA17P, TRMT1, SLC37A4, EIF2B1, FAM216A, MNT, EEA1,
DENND6B, PLAU, SLC11A2, MITF, IARS1, VDAC2, ERH, DAGLB, WDR74, TMEM143, GRB7, SLC31A2, TMEM208, CREG1, MYO1H, VCPKMT, ACLY, LRIF1, CGN, COX5A, TMEM268, CCDC78, MTARC2, EXT2, ITPR1,
ERICH6, ME1, MDFIC, ZNF143, ZNF260, PRKCA, PDLIM2, TRMT61B, PLPPR2, LOC100289561, PRMT6, RNF126, PRELID3B, MIR3184, FDPS, NUDCD3, KIFBP, MRPL43, UBN1, DBF4B, RABIF, LRRC57, HEY1, RUFY2, AP4S1,
LTN1, CAMSAP2, PTPRJ, MRM3, RAB5A, RFX1, FOXE1, NMT1, GPR20, TLN1, TPCN2, TFRC, IGSF8, THOP1, DTD2, PARP10, GLTP, SSU72, MIR4710, KRT16, ITGA10, MT1DP, GAS6, GPATCH1, TMEM222,
IRAG1-AS1, ZNF273, LYL1, TOP2A, CCDC186, RAB1B, CTR9, NMI, AURKB, MDP1, ERI1, LOC644961, SPECC1L, USP8, DLK1, MTHFD2, PPP1R3E, UBALD2, SYNJ2BP-COX16, NUDT4, MIR212, IWS1, TRAF4, SLC35B2, HROB,
DPP7, DBIL5P, TBC1D19, LRP11, PPIL4, SS18, TNFAIP1, MCM3AP, ATP5MC3, LOC728613, CCDC134, ATOSA, CEBPA, SIRT7, PPAT, FBXO25, CHCHD2, EHD4, CEP72, GTPBP8, GSTM3, FLJ37035, SRRD, POM121, VTRNA2-1,
DRAXIN, PCYOX1, ARF1, ESD, KLB, SUSD6, HMGN1, STEAP3, ABCC3, TRMT2A, FERRY3, PLAG1, JMJD4, U2AF2, RNF7, EIF2AK1, GALK1, LNPEP, ZNF512, ABTB2, CD46, N4BP2, PPP1R3D, ZNF607, PIGG,
FAM53B, MAML3, SHISA5, ATAD3A, ANAPC5, DCTN2, RAD18, NCBP3, TEF, IL13RA1, TNNT1, FSCN2, DHDDS, CHKA, NSD1, PLEKHB2, CCDC167, CLU, KPNA1, PIH1D2, ASTE1, GLYR1, GNB2, CTSL, XAB2,
MAPK6, ELMOD3, PREB, AP4M1, STX8, SH3GL1, RALGAPA1, ANKLE1, PFDN1, TEX261, RPL36AL, BMI1, TMLHE, TMEM177, TMEM150A, BET1L, PLAGL1, STRAP, ELL, CILK1, SZRD1, MYNN, MEF2A, WDR53, SMYD2,
CYREN, BOLA3, RTN4, SSR1, TIMCC, CTH, ODAD1, ARID1B, PGP, PPIL3, SGPL1, NOL6, ACOT1, TXN, TMEM115, RRP15, SFN, KLF5, HMMR, MTG2, ZNF487, RNPS1, MAPK8IP1, H2AC21, ARFGEF2,
CHRNA5, NOTCH2, ANKRD53, RPS3, CORIN, RNASET2, FLJ36777, RHOBTB2, H3C10, KNL1, MROH6, PDAP1, SIPA1, SCAF4, CCDC12, LIN7B, FAM24B, STRADB, ASCC2, MTRNR2L1, EVPL, IFT74, EDC4, TMC5, PNPLA7,
SLC7A6, SAC3D1, RBM6, DHCR7, TMUB1, COMMD8, C5orf34, UTP23, CD151, CTNNB1, LMAN1, BRIP1, RPAP1, MAPK1IP1L, CPEB3, COPB2, PM20D2, PCF11, RBL2, ETF1, UNC5B, CWC27, TEX14, SLIT1, CNEP1R1,
SEC61A2, NUAK2, NBEA, GPR39, NTN4, TSC22D1, LRRC8B, ZFYVE1, KLHL28, CHCHD1, ZSCAN9, ZNF276, NT5DC1, LETMD1, SCNM1, RPSA, AFMID, FAF1, UBALD1, CYP20A1, DZIP3, CFDP1, RIPOR3, CD34, ZNF664, ZNF664-FAM101A,
MYCBP2, COPZ1, NOP14, BTRC, DCDC1, HEATR6, GYS1, TNKS2, CAP2, PRKCSH, TRMT5, ARFGEF1, CLK1, MBD6, TNIK, STARD3, CCNDBP1, NRDE2, OPA3, ST7L, TOP1, ZBTB20, HNRNPU, FGF8, RBM12B,
MRPL53, B3GLCT, SNORA21, HINT3, ARAF, MIR193A, DARS2, SAMD4B, UBQLN1, GAS1, LOC646626, RAPGEF6, TAS1R3, VDR, PTGR1, CAPRIN2, MIR4738, CAHM, CSNK1G1, NOL12, SCD, SNRNP40, SKA2, GPT2, RCCD1,
PSPH, SUV39H2, SNX27, NDUFA7, FOXA1, PPP1R7, STAG1, ACTR6, SLC16A5, MRPS34, PDCD2, CASP8AP2, GTF3C6, H2AC8, TMEM250, NFKBIA, RPL5, ORC2, RBM19, SLC68A1, PYROXD1, POGZ, NAA38, AMPD3, LZTS2,
IVD, CLMP, FZD2, GOLGA3, GOLIM4, AGRN, RFX5, PLEKHN1, HPD, SNORA63, SEC61G, GAB2, B4GALT6, MALAT1, LYPD6, CCT6A2P, WDR33, BICC1, KIF26A, ARMC10, CNST, SLC18B1, COG3, RAD50, GNG12,
PSCA, MDN1, UCP2, CYB5D2, H2AC12, MIR1914, OAF, ADGRG3, TYW2, EDEM1, MRPS24, C8orf76, GHITM, ZNF2, COBLL1, MIER2, AARS1, TSEN54, RILPL1, LOC399815, PTPN11, YIF1B, AURKAIP1, CD68, ALKBH2,
CCS, PTRHD1, ODAD4, GLCCI1, TTC33, RNPEPL1, TACSTD2, RASGRP2, FAM43A, ACOX3, HNRNPD, TBX2, GTF2F2, AMZ2, ARRDC1-AS1, EOGT, ZC3H14, ZSCAN25, ZSWIM6, PDK1, TMEM17, ALKBH6, USP10, CCNE1, MAPK8IP3,
YTHDF3, HPCAL1, RUVBL2, ZDHHC5, CDC73, ZNF189, SMIM10, SARS2, ELANE, CARINH, TRIM24, MIR3619, WDR90, MYO1A, GLB1L, GABRQ, ANKRD17, TAOK3, C10orf95, ZNRF2P2, DDX11, CALU, ERBB3, CAPNS1, SLC27A1,
STMP1, TXNL4B, POLR2A, SLX4, SAMD10, RUSC1-AS1, MGLL, FOXL1, MRS2, SNX12, ERICH1, EPB41, RGP1, RABGAP1L, ANGEL2, CHMP4C, KLF3, TDRD3, ACO2, RMC1, NLK, GALE, HECA, C17orf75, TIMM50,
CTNNA1, WDR76, NUDT14, TADA3, C1orf174, ARHGAP17, SYNJ2BP, ATP2B4, ZNF576, CASQ1, XPO4, PGS1, RBM15B, MEIS1, EFCAB6, INKA2, MICALL2, MIR4287, EME2, HES7, BPNT1, PAAF1, CAMK2D, COL26A1, CES2,
RSBN1L, PRR5, LNX2, NDUFS3, REEP5, ECE2, TUBGCP6, PIGO, POLR3F, NCK1, PRAG1, TXNL1, HRK, MIR557, ILK, PDSS1, PCCB, TAFAZZIN, PLCXD3, CORO6, SP110, TMEM63B, MT1E, RIBC2, XTBD1

Gene set: ZKSCAN1
zinc finger with KRAB and SCAN domains 1. The ZKSCAN1 gene encodes a transcriptional regulator of the KRAB (Kruppel-associated box) subfamily of zinc finger proteins, which contain repeated Cys2-His2 (C2H2) zinc finger domains that are connected by conserved sequences, called H/C links (summarized by Tommerup and Vissing, 1995 [PubMed 7557990]). Transcriptional regulatory proteins containing tandemly repeated zinc finger domains are thought to be involved in both normal and abnormal cellular proliferation and differentiation. See ZNF91 (MIM 603971) for general information on zinc finger proteins.[supplied by OMIM, Jul 2010] (NCBI Entrez Gene Database, 7586)
Link: http://www.ncbi.nlm.nih.gov/gene/7586
